Set: Glut2 deficiency
Species: Homo sapiens
Database: Enrichr library Rare Diseases AutoRIF ARCHS4 Predictions
Set type: genes associated with a disease
Resource: https://amp.pharm.mssm.edu/geneshot/

Genes (200):
HCK, ARRB2, VSIG4, NFKB2, ADA2, TGOLN2, MAPK13, MLXIPL, C2, TEP1, RAB20, CCRL2, GRAMD1A, NUCB1, AP5B1, AMPD3, TNIP1, WDTC1, LILRB1, FCGRT, ZNF592, PFKFB3, SLC66A2, LILRB4, FTL,
MMP19, TMEM51, SLC6A6, CLCN7, GRN, FLVCR2, RASSF4, C5AR1, ADAP2, POR, TCIRG1, CREG1, PIM3, SLC15A3, CSF1R, GPR84, SIGLEC9, STX11, LRP10, TFE3, NECTIN2, RAB7B, VASP, EHD1, GNAI2,
GCH1, SERPINA1, ARHGAP27, PGAP6, SLC43A2, LGMN, INS-IGF2, ZC3H12A, TMBIM1, MAFG, KHNYN, ZSWIM8, IGF2R, TPCN1, PILRA, LITAF, MAP3K11, N4BP1, PACSIN2, THEMIS2, DOT1L, TYMP, SOCS3, LILRB5, MGAT1,
IL13RA1, ZNF865, GAK, SBNO2, LACTB, SLCO2B1, PLEKHO2, MPEG1, SQOR, TNFRSF1B, NPL, LILRB3, CD68, NPC2, FURIN, TMEM127, FOSL2, TLR8, SOD2, C1QA, ICAM1, C3AR1, C1QC, CHMP4B, PSAP,
HELZ2, LILRA6, CXCL16, IRAK2, CCR1, PRKCD, LAMP1, METRNL, SRC, OGFR, ADGRE2, CTSB, ABCD1, VPS37C, TRIM25, ABCC8, ITGAX, RNF19B, RELB, NADK, BCL3, SLC2A6, MAN2B1, EHBP1L1, ERO1B,
CTSZ, SLC38A10, TNFRSF14, NINJ1, HEXB, CD4, PLEKHM2, CTSD, KCNQ1, CCR5, SIRPA, USF2, TPP1, ARHGEF11, PIK3R5, GNS, MAP2K3, ELF4, WDR81, IER3, ACSL1, MYO9B, TICAM1, IL6R, SPI1,
OSCAR, SUSD6, ZNRF2, NAGLU, SIGLEC1, MAFB, ELL, LILRB2, MED25, CHST15, STAB1, TMEM37, CYP27A1, GRINA, STXBP2, AQP9, RXRA, CTDSP1, ADORA2A, UNC93B1, CTSA, NOD2, CTSS, RAPGEF1, PDX1,
TNFAIP2, CYBB, IFNGR2, EMILIN2, SPHK1, ARAP1, KDM6B, ZNF710, FBRS, TOM1, IFI30, RAB5C, NCF2, ARHGEF10L, IL10RA, DNM2, MOB3C, MAPKAPK2, PLAUR, HADH, CD163, STK40, GAA, CEBPB, APOBR
